GO term: intermediate filament cytoskeleton
Species: Homo sapiens
Database: Gene Ontology annotations
Description: Cytoskeletal structure made from intermediate filaments, typically organized in the cytosol as an extended system that stretches from the nuclear envelope to the plasma membrane. Some intermediate filaments run parallel to the cell surface, while others traverse the cytosol; together they form an internal framework that helps support the shape and resilience of the cell.
Identifier: GO:0045111
Parent terms: is a cytoskeleton
Child terms with annotated genes: intermediate filament (165); neurofilament cytoskeleton (3); postsynaptic intermediate filament cytoskeleton (4); presynaptic intermediate filament cytoskeleton (2)
Aspect: cellular component
Evidence codes: IDA direct assay; IEA electronic annotation; ISS sequence or structural similarity

Genes annotated directly (8):
- BCAS3 (BCAS3 microtubule associated cell migration factor): located in, ISS
- CARMIL2 (capping protein regulator and myosin 1 linker 2): located in, IDA PMID:19846667; IDA PMID:26466680; IDA PMID:26578515
- DES (desmin): located in, IDA; IEA
- DST (dystonin): located in, IDA PMID:10428034; IEA
- GFAP (glial fibrillary acidic protein): located in, IDA; IEA
- KRT13 (keratin 13): located in, IDA; IDA PMID:21371075
- KRT4 (keratin 4): located in, IDA; IDA PMID:21371075
- VIM (vimentin): located in, IDA; IEA

Genes annotated directly: located in, IDA (25):
DISC1 EPPK1 EVPL KATNAL2 KRT14 KRT15 KRT17 KRT19 KRT6A KRT8 KRT80 LYLDT1 NEFM NES PKN2 PLEC PRKCE S100A8 S100A9 SESTD1 SYNE2 SYNM TTC4 ZBTB35 ZNF774

Genes annotated directly: located in, IEA (5):
KRT84, INA, KRT36, NEFL, PADI6

Further genes annotated to more specific terms (145):
ADORA2A, BBLN, BFSP1, BFSP2, CASP14, CLDN11, CLIP1, CSNK1A1, DLGAP2, DMD, DSP, DYRK1A, EIF6, FBF1, GJA1, GPER1, HLA-DRB1, HTR2A, JUP, KRT1, KRT10, KRT12, KRT16, KRT18, KRT2,
KRT20, KRT23, KRT24, KRT25, KRT26, KRT27, KRT28, KRT3, KRT31, KRT32, KRT33A, KRT33B, KRT34, KRT35, KRT37, KRT38, KRT39, KRT40, KRT5, KRT6B, KRT6C, KRT7, KRT71, KRT72, KRT73,
KRT74, KRT75, KRT76, KRT77, KRT78, KRT79, KRT81, KRT82, KRT83, KRT85, KRT86, KRT87P, KRT9, KRTAP1-1, KRTAP1-3, KRTAP1-4, KRTAP1-5, KRTAP10-1, KRTAP10-10, KRTAP10-11, KRTAP10-12, KRTAP10-2, KRTAP10-3, KRTAP10-4, KRTAP10-5,
KRTAP10-6, KRTAP10-7, KRTAP10-8, KRTAP10-9, KRTAP11-1, KRTAP12-1, KRTAP13-1, KRTAP13-2, KRTAP16-1, KRTAP2-1, KRTAP2-2, KRTAP2-3, KRTAP2-4, KRTAP24-1, KRTAP25-1, KRTAP26-1, KRTAP27-1, KRTAP29-1, KRTAP3-1, KRTAP3-2, KRTAP3-3, KRTAP4-1, KRTAP4-11, KRTAP4-12, KRTAP4-16,
KRTAP4-2, KRTAP4-3, KRTAP4-4, KRTAP4-5, KRTAP4-6, KRTAP4-7, KRTAP4-8, KRTAP4-9, KRTAP5-11, KRTAP9-2, KRTAP9-3, KRTAP9-4, KRTAP9-6, KRTAP9-7, KRTAP9-9, LDLRAP1, LMNA, LMNB1, LMNTD2, LOC100653049, LOC100996750, MACF1, MICAL1, MNS1, NARF,
NAV2, NCKIPSD, NDEL1, NEFH, NRP1, PKP1, PKP2, PNN, PPL, PRPH, RAD51, RTN2, SACK1H, SHANK2, SLC1A4, SYNC, TCHP, TLK2, UPP2, VMAC
